Organism: Arabidopsis thaliana
Source: miEAA, miRBase Seed family mature

microRNAs (1):
ath-miR472-5p

microRNA set: UGGUCGA
